Hyperbilirubinemia, Neonatal
Homo sapiens, Harmonizome dataset DisGeNET Gene-Disease Associations

Link: https://www.disgenet.org/browser/0/1/0/C0857007
Set type: disease
Association: gene-disease associations curated from genetic association studies
Measurement: genetic association by data aggregation from genome-wide association and other genetic association studies

Genes (32):
- HPGDS (hematopoietic prostaglandin D synthase)
- EPB41 (erythrocyte membrane protein band 4.1)
- UGT1A5 (UDP glucuronosyltransferase family 1 member A5)
- SLCO1B1 (solute carrier organic anion transporter family member 1B1)
- UGT1A6 (UDP glucuronosyltransferase family 1 member A6)
- FBP1 (fructose-bisphosphatase 1)
- GPX1 (glutathione peroxidase 1)
- GYPC (glycophorin C (Gerbich blood group))
- UGT1A1 (UDP glucuronosyltransferase family 1 member A1)
- ALB (albumin)
- IKBKB (inhibitor of nuclear factor kappa B kinase subunit beta)
- UBE2A (ubiquitin conjugating enzyme E2 A)
- NCOR1 (nuclear receptor corepressor 1)
- SPTA1 (spectrin alpha, erythrocytic 1)
- UGT1A9 (UDP glucuronosyltransferase family 1 member A9)
- GSTK1 (glutathione S-transferase kappa 1)
- CAT (catalase)
- UGT1A7 (UDP glucuronosyltransferase family 1 member A7)
- UGT1A3 (UDP glucuronosyltransferase family 1 member A3)
- HMOX1 (heme oxygenase 1)
- SPTB (spectrin beta, erythrocytic)
- ABCB1 (ATP binding cassette subfamily B member 1)
- UGT1A4 (UDP glucuronosyltransferase family 1 member A4)
- IGF1 (insulin like growth factor 1)
- SLC35A2 (solute carrier family 35 member A2)
- UGT1A10 (UDP glucuronosyltransferase family 1 member A10)
- NR1I3 (nuclear receptor subfamily 1 group I member 3)
- UGT1A8 (UDP glucuronosyltransferase family 1 member A8)
- SLCO6A1 (solute carrier organic anion transporter family member 6A1)
- UGGT1 (UDP-glucose glycoprotein glucosyltransferase 1)
- BLVRA (biliverdin reductase A)
- G6PD (glucose-6-phosphate dehydrogenase)
